Organism: Xenopus laevis
Source: Alliance of Genome Resources disease annotations
Evidence codes: IEA electronic annotation

Associated genes (2):
- setd2.L (SET domain containing 2 L homeolog): implicated via orthology, IEA based on SETD2 (Hsa)
- setd2.S (SET domain containing 2 S homeolog): implicated via orthology, IEA based on SETD2 (Hsa)

Disease: autosomal dominant intellectual developmental disorder 70
An autosomal dominant intellectual developmental disorder characterized by mild global developmental delay, moderately impaired intellectual disability with speech difficulties, and behavioral abnormalities that has material basis in a specific heterozygous missense mutation (R1740Q) in the SETD2 gene on chromosome 3p21.
Identifier: DOID:0061043
Synonyms: MRD70
Parent terms: is a autosomal dominant intellectual developmental disorder
